Organism: Aspergillus nidulans FGSC A4
Source: Gene Ontology annotations
Aspect: biological process
Evidence codes: IBA biological aspect of ancestor

Genes annotated directly (1):
- ANIA_11126 (lysophospholipid acyltransferase family protein): involved in, IBA

GO term: phosphatidylinositol acyl-chain remodeling
Remodeling the acyl chains of phosphatidylinositol, through sequential deacylation and re-acylation reactions, to generate phosphatidylinositol containing different types of fatty acid acyl chains.
Identifier: GO:0036149
Synonyms: phosphatidylinositol acyl-chain remodelling
Parent terms: is a phosphatidylinositol metabolic process
